Organism: Homo sapiens
Source: miEAA, GO Annotations indirect mature

microRNAs (80):
hsa-miR-151a-5p, hsa-miR-3133, hsa-miR-367-3p, hsa-miR-4267, hsa-miR-6742-3p, hsa-miR-766-3p, hsa-miR-7703, hsa-miR-363-3p, hsa-miR-101-3p, hsa-miR-548a-3p, hsa-miR-4679, hsa-miR-138-2-3p, hsa-miR-1262, hsa-miR-99b-5p, hsa-miR-218-5p, hsa-miR-508-5p, hsa-miR-424-5p, hsa-miR-4789-3p, hsa-miR-561-5p, hsa-miR-6776-5p, hsa-miR-5582-3p, hsa-miR-4511, hsa-miR-4262, hsa-miR-3667-5p, hsa-miR-4764-3p,
hsa-miR-99a-5p, hsa-miR-8070, hsa-miR-558, hsa-miR-606, hsa-miR-1-3p, hsa-miR-181d-5p, hsa-miR-155-5p, hsa-miR-3160-3p, hsa-miR-877-3p, hsa-miR-548az-3p, hsa-miR-548f-3p, hsa-miR-6512-5p, hsa-let-7c-3p, hsa-miR-4643, hsa-miR-186-5p, hsa-miR-542-3p, hsa-miR-651-3p, hsa-miR-25-3p, hsa-miR-100-5p, hsa-miR-410-3p, hsa-miR-4635, hsa-miR-661, hsa-let-7a-2-3p, hsa-miR-107, hsa-miR-6830-5p,
hsa-miR-181c-5p, hsa-miR-500a-3p, hsa-miR-6849-3p, hsa-miR-466, hsa-miR-103a-3p, hsa-miR-6720-5p, hsa-miR-493-5p, hsa-miR-181b-5p, hsa-miR-181a-5p, hsa-miR-6736-5p, hsa-miR-8485, hsa-miR-4701-3p, hsa-let-7g-3p, hsa-miR-4793-3p, hsa-miR-526b-5p, hsa-miR-92b-3p, hsa-miR-4789-5p, hsa-miR-767-5p, hsa-miR-618, hsa-miR-548e-3p, hsa-miR-21-5p, hsa-miR-4487, hsa-miR-548ar-3p, hsa-miR-92a-3p, hsa-miR-193b-3p,
hsa-miR-4482-3p, hsa-miR-144-3p, hsa-miR-32-5p, hsa-miR-3171, hsa-miR-6512-3p

microRNA set: histone octamer slider activity (GO:0140751)
